Organism: Mus musculus
Source: singleCellBase
Tissue: Visual cortex

Markers, PMID 31027966 (1):
- Slc17a7 (solute carrier family 17 (sodium-dependent inorganic phosphate cotransporter), member 7)

Markers, PMID 31027966 (10):
- Calb2 (calbindin 2)
- Cck (cholecystokinin)
- Chat (choline O-acetyltransferase)
- Lamp5 (lysosomal-associated membrane protein family, member 5)
- Ndnf (neuron-derived neurotrophic factor)
- Nos1 (nitric oxide synthase 1, neuronal)
- Npy (neuropeptide Y)
- Reln (reelin)
- Sst (somatostatin)
- Vip (vasoactive intestinal polypeptide)

Cell type: Neural cells, Visual cortex
Subtypes: Glutamatergic neurons; Interneurons
Papers: Neocortical Projection Neurons Instruct Inhibitory Interneuron Circuit Development in a Lineage-Dependent Manner
